Organism: Mus musculus
Source: miEAA, GO Annotations indirect mature

microRNAs (14):
mmu-miR-717, mmu-miR-329-3p, mmu-miR-679-5p, mmu-miR-3470b, mmu-miR-1896, mmu-miR-362-3p, mmu-miR-3473c, mmu-miR-1960, mmu-miR-148b-3p, mmu-miR-3097-3p, mmu-miR-152-3p, mmu-miR-3087-3p, mmu-miR-148a-3p, mmu-miR-1950

microRNA set: arsonoacetate metabolic process (GO:0018872)
